Organism: Rattus norvegicus
Source: Reactome, Enrichment Map gene sets
Note: members projected from human orthologs

Genes (27):
- Cyp11b1 (cytochrome P450, family 11, subfamily b, polypeptide 1)
- Cyp51 (cytochrome P450, family 51)
- Cyp11a1 (cytochrome P450, family 11, subfamily a, polypeptide 1)
- Pomc (proopiomelanocortin)
- Cyp46a1 (cytochrome P450, family 46, subfamily a, polypeptide 1)
- Nr1h4 (nuclear receptor subfamily 1, group H, member 4)
- Cyp19a1 (cytochrome P450, family 19, subfamily a, polypeptide 1)
- Cyp21a1 (cytochrome P450, family 21, subfamily a, polypeptide 1)
- Cyp4v3 (cytochrome P450, family 4, subfamily v, polypeptide 3)
- Cyp11b3 (cytochrome P450, family 11, subfamily b, polypeptide 3)
- Cyp27a1 (cytochrome P450, family 27, subfamily a, polypeptide 1)
- Arnt (aryl hydrocarbon receptor nuclear translocator)
- Fdxr (ferredoxin reductase)
- Arnt2 (aryl hydrocarbon receptor nuclear translocator 2)
- Cyp39a1 (cytochrome P450, family 39, subfamily a, polypeptide 1)
- Cyp11b2 (cytochrome P450, family 11, subfamily b, polypeptide 2)
- Cyp8b1 (cytochrome P450 family 8 subfamily B member 1)
- Ahr (aryl hydrocarbon receptor)
- Cyp7b1 (cytochrome P450 family 7 subfamily B member 1)
- Cyp1b1 (cytochrome P450, family 1, subfamily b, polypeptide 1)
- Ncoa1 (nuclear receptor coactivator 1)
- Ahrr (aryl-hydrocarbon receptor repressor)
- Fdx1 (ferredoxin 1)
- Cyp7a1 (cytochrome P450 family 7 subfamily A member 1)
- Fdx2 (ferredoxin 2)
- Ncoa2 (nuclear receptor coactivator 2)
- Rxra (retinoid X receptor alpha)

Pathway: Endogenous sterols
Identifier: R-RNO-211976.1
